Relations of Homo sapiens PLIN2 in curated interaction databases, through Pathway Commons

PLIN2 interacts with ABHD5 (IntAct/BioGRID/HPRD) [PMID 15136565, 32296183]; APOB (BioGRID) [PMID 22238364]; ARF1 (HPRD) [PMID 15336557]; BTN1A1 (HPRD) [PMID 12456835]; CD81 (IntAct) [PMID 32900848]; DESI2 (IntAct/BioGRID) [PMID 32296183]; HTATIP2 (IntAct/BioGRID) [PMID 32296183]; KIF1B (IntAct) [PMID 32814053]; KRAS (BioGRID) [PMID 30639242]; LIPE (BioGRID) [PMID 19717842]; MAPK10 (IntAct/BioGRID) [PMID 18230642, 18624398]; MARCHF6 (BioGRID) [PMID 30425097]; MBNL1 (BioGRID) [PMID 33961781]; NR3C1 (BioGRID) [PMID 35124280]; OGT (BioGRID) [PMID 32994395]; PCNA (IntAct) [PMID 26030842]; PINK1 (BioGRID) [PMID 33961781]; POGZ (IntAct/BioGRID) [PMID 32296183]; PRNP (BioGRID) [PMID 36543142]; SFT2D2 (IntAct/BioGRID) [PMID 32296183]; SLC4A7 (BioGRID) [PMID 35271311]; SMURF1 (BioGRID) [PMID 31701069]; SNX7 (BioGRID) [PMID 35271311]; TESC (BioGRID) [PMID 35271311]; USP15 (BioGRID) [PMID 30626683].
PLIN2 interacts with WDR5 (BioGRID) [PMID 33022573]; WFS1 (IntAct) [PMID 32814053]; XDH (HPRD) [PMID 12456835]; ZRANB1 (BioGRID) [PMID 35944360].